Gene set: Human parechovirus 6 3D
Species: Homo sapiens
Database: Enrichr library Virus-Host PPI P-HIPSTer 2020
Set type: human proteins that interact, or are predicted to interact, with a virus or viral protein
Resource: http://phipster.org/

Genes (43):
EGFR ING2 HSPA4 RBL2 RAD23B YWHAZ SDHB BAG3 CDK2 RB1 YWHAB GRB2 U2AF2 CUL1 APP FN1 SQSTM1 STAT3 SYVN1 CD8A TAP2 SRC VCAM1 NPM1 ATM
SPTBN1 BRCA1 TP53 ELAVL1 UBC HOXD8 SIRT1 SFN YWHAH YWHAG TADA2A EP300 TRIB3 STAT1 GSK3B YWHAE YWHAQ UBD
